# epithelial cell development

Organism: Caenorhabditis elegans
Source: Gene Ontology annotations
Aspect: biological process
Evidence codes: IMP mutant phenotype

The process whose specific outcome is the progression of an epithelial cell over time, from its formation to the mature structure. An epithelial cell is a cell usually found in a two-dimensional sheet with a free surface.

Genes annotated directly (8):
- exc-1 (IRG-type G domain-containing protein): involved in, IMP PMID:10491271
- exc-4 (Chloride intracellular channel exc-4): involved in, IMP PMID:10491271
- exc-6 (Excretory canal abnormal protein 6): involved in, IMP PMID:10491271
- exc-7 (RRM domain-containing protein): involved in, IMP PMID:10491271
- exc-9 (Cysteine-rich protein 1): involved in, IMP PMID:10491271
- let-4 (Leucine-rich repeat-containing protein let-4): involved in, IMP PMID:10491271
- let-653 (Protein let-653): involved in, IMP PMID:10491271
- sma-1 (Spectrin beta chain): involved in, IMP PMID:10491271

Further genes annotated to more specific terms (2):
hmr-1 mrck-1

Identifier: GO:0002064
Parent terms: is a cell development; part of epithelial cell differentiation
Child terms with annotated genes: epithelial cell morphogenesis (2)
